GO term: embryonic axis specification
Species: Mus musculus
Database: Gene Ontology annotations
Description: The establishment, maintenance and elaboration of a pattern along a line or a point in an embryo.
Identifier: GO:0000578
Parent terms: is a axis specification; is a embryonic pattern specification
Child terms with annotated genes: zygotic specification of dorsal/ventral axis (2); anterior/posterior axis specification, embryo (18); neural plate axis specification (2); somite rostral/caudal axis specification (14)
Aspect: biological process
Evidence codes: IDA direct assay; IEA electronic annotation; IEP expression pattern; IMP mutant phenotype; ISO sequence orthology

Genes annotated directly (11):
- Chrd (chordin): involved in, IDA PMID:11118896
- Chrdl1 (chordin-like 1): involved in, IDA PMID:11118896; IDA PMID:11401399
- Cited1 (Cbp/p300-interacting transactivator with Glu/Asp-rich carboxy-terminal domain 1): involved in, ISO
- Cobl (cordon-bleu WH2 repeat): involved in, IEP PMID:7586755
- Ctnnb1 (catenin beta 1): acts upstream of or within, IDA PMID:9230313
- Frat1 (frequently rearranged in advanced T cell lymphomas): acts upstream of or within, IDA PMID:10534617
- Fzd5 (frizzled class receptor 5): involved in, IEA; ISO
- Peg12 (paternally expressed 12): acts upstream of or within, IDA PMID:10534617
- Stil (Scl/Tal1 interrupting locus): acts upstream of or within, IMP (occurs in embryo) PMID:10385121
- Wnt1 (WNT family member 1): involved in, IMP PMID:2534596
- Wnt7a (WNT family member 7A): involved in, IEA; ISO

Further genes annotated to more specific terms (35):
- C2cd3 (C2 calcium-dependent domain containing 3)
- Cripto (cripto, EGF-CFC family member)
- Epb41l5 (erythrocyte membrane protein band 4.1 like 5)
- Foxa2 (forkhead box A2)
- Frs2 (fibroblast growth factor receptor substrate 2)
- Gdf3 (growth differentiation factor 3)
- Kdm6a (lysine (K)-specific demethylase 6A)
- Lhx1 (LIM homeobox protein 1)
- Mesp1 (mesoderm posterior 1)
- Mesp2 (mesoderm posterior 2)
- Nckap1 (NCK-associated protein 1)
- Neurog1 (neurogenin 1)
- Nrarp (Notch-regulated ankyrin repeat protein)
- Otx2 (orthodenticle homeobox 2)
- Pcsk6 (proprotein convertase subtilisin/kexin type 6)
- Pld6 (phospholipase D family member 6)
- Ptch1 (patched 1)
- Ripply1 (ripply transcriptional repressor 1)
- Ripply2 (ripply transcriptional repressor 2)
- Smad2 (SMAD family member 2)
- Smad4 (SMAD family member 4)
- Smad6 (SMAD family member 6)
- Tasor (transcription activation suppressor)
- Tbx3 (T-box 3)
- Tbx6 (T-box 6)
- Tcf7l1 (transcription factor 7 like 1 (T cell specific, HMG box))
- Tdrd1 (tudor domain containing 1)
- Tdrd5 (tudor domain containing 5)
- Tdrd6 (tudor domain containing 6)
- Tdrd7 (tudor domain containing 7)
- Tdrkh (tudor and KH domain containing protein)
- Tifab (TRAF-interacting protein with forkhead-associated domain, family member B)
- Tmed2 (transmembrane p24 trafficking protein 2)
- Wnt5a (WNT family member 5A)
- Wt1 (WT1 transcription factor)
